Organism: Homo sapiens
Source: Rat Genome Database disease ontology annotations
Evidence codes: IAGP association of genotype and phenotype

Genes annotated directly (1):
- DNAH12 (dynein axonemal heavy chain 12): IAGP from ClinVar; IAGP from OMIM

Disease: spermatogenic failure 100
A spermatogenic failure characterized by male infertility due to asthenoteratozoospermia resulting from multiple morphologic abnormalities of the sperm flagella that has material basis in homozygous or compound heterozygous mutation in the DNAH12 gene on chromosome 3p14.
Identifier: DOID:0070729
Synonyms: SPGF100
Parent terms: is a autosomal recessive disease; is a spermatogenic failure
